# negative regulation of mitotic recombination

Organism: Homo sapiens
Source: Gene Ontology annotations
Aspect: biological process
Evidence codes: IEA electronic annotation; ISS sequence or structural similarity

Any process that inhibits or decreases the rate of DNA recombination during mitosis.

Genes annotated directly (2):
- ANKLE1 (ankyrin repeat and LEM domain containing 1): involved in, IEA
- ZSCAN4 (zinc finger and SCAN domain containing 4): involved in, ISS PMID:20336070

Further genes annotated to more specific terms (1):
- TERF2 (telomeric repeat binding factor 2)

Identifier: GO:0045950
Synonyms: down regulation of mitotic recombination; down-regulation of mitotic recombination; downregulation of mitotic recombination
Parent terms: is a regulation of mitotic recombination; is a negative regulation of DNA recombination
Regulates: negatively regulates mitotic recombination
Child terms with annotated genes: negative regulation of telomere maintenance via recombination (1)
